Organism: Homo sapiens
Source: Harmonizome dataset NURSA Protein Complexes
Set type: protein complex
Association: protein-protein complex associations by identification of protein in complex recovered using IP-MS
Measurement: protein complex by immuno-precipitation followed by mass spectrometry

Genes (102):
NUP153 TUBB6 TBK1 HNRNPK CTNNA1 COPZ1 PARP1 SMC2 TPX2 KIF23 CCAR2 PCBP1 HSPB1 CNOT1 CCT8 ZMYND8 KDM1A PABPC4 EPPK1 RPS3 PDXDC1 NBPF8 TUBB HELLS KIF11
DNAH8 HSPA8 RBBP7 TRIP13 RAB7A VIM EIF4A3 MTREX IARS1 PTBP1 CCT4 HNRNPU CCT5 AP3S1 HSPA1B UBA52 EEF1A1 KPNB1 IQGAP1 NFATC2IP DNM3 HSPA5 XPO1 ZFC3H1 DNM2
TUBA1C ENAH HSPA2 NDRG1 TUBA3E CTNND1 GTF2I GIGYF2 TRIM28 MIB1 CENPE PALLD PCBP3 HSPA1L EIF4A2 TUBB2A ARFGAP3 EEF1A2 PACSIN2 RUVBL2 PCBP2 KIF2C CLASP1 AZI2 CCT2
RRN3 CSE1L HCFC1 RANGAP1 CCT7 PUF60 HSP90AA1 ARF4 NUCLEOLIN DIAPH1 SUMO2 LMNA TTK SMARCC2 RIF1 ACTG1 RIPK2 TANC1 SF3B1 CCT6A HSP90AB1 CLASP2 DIAPH3 ACTG2 HSPA6
XRCC6 HLTF

Set: BL1108 (CENPE)
